Disease: Osteoporosis, Age-Related
Species: Homo sapiens
Database: DisGeNET, curated associations
UMLS: C0001787
Class: Disease or Syndrome

Associated genes (61):
- CYP19A1 (cytochrome P450 family 19 subfamily A member 1): score 0.31; CTD; 1 papers
- REN (renin): score 0.31; CTD; 1 papers
- WNT1 (Wnt family member 1): score 0.31; CTD; 0 papers
- ACTG1 (actin gamma 1): score 0.30; CTD; 1 papers
- ADCY5 (adenylate cyclase 5): score 0.30; CTD; 1 papers
- ANXA2 (annexin A2): score 0.30; CTD; 1 papers
- ATIC (5-aminoimidazole-4-carboxamide ribonucleotide formyltransferase/IMP cyclohydrolase): score 0.30; CTD; 1 papers
- CA2 (carbonic anhydrase 2): score 0.30; CTD; 1 papers
- CALCR (calcitonin receptor): score 0.30; CTD; 0 papers
- COL1A1 (collagen type I alpha 1 chain): score 0.30; CTD; 0 papers
- COL1A2 (collagen type I alpha 2 chain): score 0.30; CTD; 0 papers
- CYP24A1 (cytochrome P450 family 24 subfamily A member 1): score 0.30; CTD; 1 papers
- ENO1 (enolase 1): score 0.30; CTD; 1 papers
- FGA (fibrinogen alpha chain): score 0.30; CTD; 1 papers
- FGB (fibrinogen beta chain): score 0.30; CTD; 1 papers
- GAPDH (glyceraldehyde-3-phosphate dehydrogenase): score 0.30; CTD; 1 papers
- GPD2 (glycerol-3-phosphate dehydrogenase 2): score 0.30; CTD; 1 papers
- GPX1 (glutathione peroxidase 1): score 0.30; CTD; 1 papers
- GSN (gelsolin): score 0.30; CTD; 1 papers
- IDH2 (isocitrate dehydrogenase (NADP(+)) 2): score 0.30; CTD; 1 papers
- IL6 (interleukin 6): score 0.30; CTD; 1 papers
- IL6R (interleukin 6 receptor): score 0.30; CTD; 1 papers
- LRP5 (LDL receptor related protein 5): score 0.30; CTD; 0 papers
- LTF (lactotransferrin): score 0.30; CTD; 2 papers
- PNP (purine nucleoside phosphorylase): score 0.30; CTD; 1 papers
- TNFRSF11B (TNF receptor superfamily member 11b): score 0.30; CTD; 1 papers
- OXCT1 (3-oxoacid CoA-transferase 1): score 0.30; CTD; 1 papers
- P4HB (prolyl 4-hydroxylase subunit beta): score 0.30; CTD; 1 papers
- PKM (pyruvate kinase M1/2): score 0.30; CTD; 1 papers
- PLEK (pleckstrin): score 0.30; CTD; 1 papers
- POMC (proopiomelanocortin): score 0.30; CTD; 5 papers
- PSMA2 (proteasome 20S subunit alpha 2): score 0.30; CTD; 1 papers
- PSMA5 (proteasome 20S subunit alpha 5): score 0.30; CTD; 1 papers
- PTH (parathyroid hormone): score 0.30; CTD; 6 papers
- RSU1 (Ras suppressor protein 1): score 0.30; CTD; 1 papers
- CLEC11A (C-type lectin domain containing 11A): score 0.30; CTD; 1 papers
- SOD2 (superoxide dismutase 2): score 0.30; CTD; 1 papers
- TGFB1 (transforming growth factor beta 1): score 0.30; CTD; 1 papers
- TLN1 (talin 1): score 0.30; CTD; 1 papers
- TPI1 (triosephosphate isomerase 1): score 0.30; CTD; 1 papers
- TPM4 (tropomyosin 4): score 0.30; CTD; 1 papers
- U2AF1 (U2 small nuclear RNA auxiliary factor 1): score 0.30; CTD; 1 papers
- VCL (vinculin): score 0.30; CTD; 1 papers
- VDR (vitamin D receptor): score 0.30; CTD; 0 papers
- PDLIM4 (PDZ and LIM domain 4): score 0.30; CTD; 0 papers
- TNFSF11 (TNF superfamily member 11): score 0.30; CTD; 1 papers
- KL (klotho): score 0.30; CTD; 1 papers
- WDR1 (WD repeat domain 1): score 0.30; CTD; 1 papers
- GPC6 (glypican 6): score 0.30; CTD; 1 papers
- TUBA1B (tubulin alpha 1b): score 0.30; CTD; 1 papers
- CAP1 (cyclase associated actin cytoskeleton regulatory protein 1): score 0.30; CTD; 1 papers
- CCT2 (chaperonin containing TCP1 subunit 2): score 0.30; CTD; 1 papers
- PRDX3 (peroxiredoxin 3): score 0.30; CTD; 1 papers
- PARK7 (Parkinsonism associated deglycase): score 0.30; CTD; 1 papers
- MGLL (monoglyceride lipase): score 0.30; CTD; 1 papers
- DAAM2 (dishevelled associated activator of morphogenesis 2): score 0.30; CTD; 1 papers
- PGLS (6-phosphogluconolactonase): score 0.30; CTD; 1 papers
- ZDHHC13 (zDHHC palmitoyltransferase 13): score 0.30; CTD; 1 papers
- GORAB (golgin, RAB6 interacting): score 0.30; CTD; 1 papers
- ANTXR2 (ANTXR cell adhesion molecule 2): score 0.30; CTD; 1 papers
- RAB7B (RAB7B, member RAS oncogene family): score 0.30; CTD; 1 papers
